Disease: 3-methylcrotonyl-CoA carboxylase 2 deficiency
Species: Mus musculus
Database: Alliance of Genome Resources disease annotations
Description: A 3-Methylcrotonyl-CoA carboxylase deficiency that has material basis in homozygous or compound heterozygous mutation in the gene encoding the beta subunit of 3-methylcrotonyl-CoA carboxylase on chromosome 5q13.
Identifier: DOID:0080580
Synonyms: 3 alpha methylcrotonyl-coa carboxylase 2 deficiency; 3 alpha methylcrotonylglycinuria 2; 3-methylcrotonylglycinuria II; MCC2D; MCC2 deficiency; MCCC2-RELATED DISORDER
Parent terms: is a 3-methylcrotonyl-CoA carboxylase deficiency
Evidence codes: IEA electronic annotation

Associated genes (1):
- Mccc2 (methylcrotonoyl-Coenzyme A carboxylase 2 (beta)): implicated via orthology, IEA based on MCCC2 (Hsa), Mccc2 (Dme)
